hsa-miR-4646-3p
Homo sapiens, Harmonizome dataset TargetScan Predicted Conserved microRNA Targets

Link: http://www.targetscan.org/cgi-bin/targetscan/vert_70/targetscan.cgi?mirg=hsa-miR-4646-3p
Set type: microRNA
Association: target gene-microRNA associations predicted using conserved miRNA seed sequences
Measurement: association by computational motif search

Genes (183):
CDC40, CAMKK2, FRMD8, ARID4A, ISYNA1, EBP, NR3C1, FOXG1, ARSB, ADGRL2, PRUNE1, MEX3C, DCTN5, PCBP2, CHSY1, CEMIP2, BCL2L2, DLX4, ZMYM3, PCYT1B, DDX52, NEK7, NDC1, SHISA7, GJD3,
VPS26C, RFC1, PIK3R1, PAG1, OGA, STAU1, KCNH8, GABRB3, ZNF740, ABHD13, CACUL1, ARHGAP29, CREBL2, MECP2, SLC4A4, ARCN1, ERF, YWHAZ, CD4, SEMA4G, CPEB4, ASPNAT, FADS1, PPM1F, BCORL1,
BMPR2, SMCHD1, ZFP91, OXNAD1, ATMIN, IQSEC1, CACNA1A, ATF6B, TMEM127, TMEM41B, RAB1B, EYA2, CLIP2, MRC2, CD1D, ARK2C, LARP1, HCN3, DCLK1, GPR180, PGCKA1, SPTY2D1, TMEM245, BCL2, IPO7,
CALM3, ERRFI1, CRLF3, IRX1, LDOC1, FNDC4, FBXO45, THRA, ZHX3, ACOX1, SSBP3, YWHAH-AS1, CAMK2B, EMX1, IL6ST, SEPTIN3, LRRC2, ATP2A1, SLC71A2, UBE2G1, GMEB1, STX3, ZFAND3, BAZ2A, EHMT1,
TM9SF3, IFFO2, GABRB2, FAM53C, HK2, CERS6, NFX1, GLS, GNAT1, GPLD1, CABLES1, PSEN1, YPEL2, KMT5A, PSD3, TMEM26, B3GAT3, RORA, NOVA1, ANTXR2, DCX, RXRA, FRMPD4, EP300, CD300LG,
ZNF70, OTUD7B, SULT4A1, ZCCHC14, MAP4K4, CELSR1, C1orf21, VANGL1, CBFA2T3, NPTX1, CUX1, TMEM151B, NFATC1, SPTBN1, FOXN3, CELSR2, TACC1, OPHN1, CNR1, CASK, EPOP, NSD2, ZNRF1, TRAPPC10, LRRTM3,
C22orf46P, TLK2, NLN, VGLL3, FZD4, NFIB, NT5C2, VPS53, GIGYF2, RUNX1T1, CPEB2, ETV1, CHIC1, SHROOM4, PAX7, CALM1, CSRNP3, CPEB3, ZCCHC24, SLC43A2, LIN28A, TET3, IGFBP5, HEYL, PAX6,
CTIF, PARD6B, NDST1, CCND2, SLF2, THSD7A, SYNRG, CLYBL
